DMRTA2 (DMRT like family A2)
Homo sapiens, ChEA3 tissue library, fibroblast

Content: genes co-expressed with the factor in samples of this tissue

Co-expressed genes (300):
LHX3, MTCO1P31, MTND5P19, SIX6, UBBP3, WWP1P1, AP3B2, GABRD, RPL12P40, AC004159.1, HNRNPKP5, POMC, CELF3, RP11-163G10.2, H3C9P, RP11-160C18.2, EIF4BP3, RPRML, HNRNPA1P66, RP11-466F5.9, RPL12P43, RPS26P2, EEF1GP8, CTD-2013N17.1, DRD2,
LRRTM3, RPL7AP73, RP11-286N22.8, HSPA8P20, RPL18AP16, ATP5F1BP1, KRT18P46, RP4-575N6.2, RP11-152C15.1, ATP5PBP2, RP11-215A21.2, TBL1YP1, KRT8P38, RP11-402P6.9, MMD2, SSU72P6, IFITM5, MBD3L3, NR5A1, RP13-75G22.1, KRT127P, RP11-274M17.1, BTBD6P1, P2RX2, MESTP4,
RP11-265G8.3, KRT18P47, RP11-804H8.5, ST13P21, CHCHD3P1, ABHD17AP9, WIZP1, RPL7P4, PRAMEF12, RPS2P24, AC004941.5, SALL1P1, HSPA8P11, ARHGAP36, SLC35G3, CTBP2P6, RP11-3L10.3, RP11-467L19.11, RBMXP4, RPL9P5, RP11-356M20.1, RP11-416L21.1, RP11-39C10.1, TPT1P3, ACTG1P21,
PPP1R2P6, POTEJ, RP11-389O22.5, RP4-764D2.1, RP4-682E18.1, HMGB1P16, RPL23AP26, RP11-286H14.4, RP11-613G13.1, FTH1P16, GOLGA2P9, SERTAD4BP, HNRNPCP10, RP11-718B12.1, NF1P12, VDAC2P3, EXOC5P1, XPOTP1, RP11-58A17.2, GAPDHP76, RP11-685B14.1, RPSAP21, RPS15AP24, RP1-101G11.2, RP11-486E2.1,
GFRA2, AC025750.5, LA16C-3G11.7, AC004938.5, RP4-791C19.1, GHSR, LYPD8, NRAP, IGBP1P3, RPS4XP18, AC006026.9, POU1F1, RP11-482L11.1, RPL30P4, ARL6IP1P2, SOD1P3, SHISA7, EEF1GP5, CTB-187L3.1, LL0XNC01-131B10.2, CTB-95D12.1, RP11-444J21.2, AC007283.4, HNRNPA1P53, ATP5F1AP3,
KLHL1, RPL12P18, NUS1P3, RPS8P3, RP11-244N20.7, RPL4P3, PCDHA1, RP11-40H20.5, RP11-544A12.5, WASF4P, PTBP1P, RP11-419M24.4, CHCHD3P2, CTD-2666L21.3, EIF4A2P1, RP11-174O3.1, HSPA8P4, RP11-64K12.1, HMGB1P26, RPL23AP64, MYL6P1, RPL7P10, TOMM20P4, RP11-219G10.1, EGLN1P1,
AGGF1P3, RPL7P6, CTRB2, ENSAP2, HSP90B2P, JAKMIP1, MTRNR2L13, RPL4P6, RP4-595K12.1, GS1-542M4.3, CHD5, GSTO3P, RP11-5A11.1, UBA52P6, RP11-42O15.2, RP5-837M10.1, EEF1DP5, TUBB8, GRPEL2P2, RP11-115L11.1, QRFPR, PA2G4P2, EEF1A1P33, RP3-455H14.1, RP11-77K12.5,
RPL13AP2, RP11-597A11.4, CDK5R2, RTN1, ELAVL4, HID1, SUDS3P1, KLHDC8A, TSPYL6, PCDHAC2, INSM1, PIP5K1B, RP11-8J23.1, RPL17P33, CTD-2160D9.1, TRIM43B, RP11-641C17.3, ALOX5, UBE2L4, SPTBN4, ITPRIPL1, RPS4XP16, PNLIPRP3, RAP1AP, FXYD3,
GPR87, RPL4P4, AC000089.3, CITED1, RP11-325O24.2, RPS7P1, EEF1A1P31, CTD-2015B23.2, IGSF1, RP11-824M15.3, LRRC4C, SLC31A1P1, RNF122, REM1, CTD-2299E8.1, RSKR, RPL21P112, ATP2B2, AC138649.1, RP11-44M6.3, CBX1P2, MAGEE2, CACNA1A, RP11-483K5.2, IRX4,
NOG, CD226, WFIKKN2, RP11-445P17.5, ATP5PBP6, ADCY9, HTATSF1P1, CFAP47, PAICSP7, RP1-232L24.4, RPL7P26, RP13-228J13.6, RP11-69M1.3, MIX23, DHX9P1, TMEM132E, EEF1A1P8, CTD-2349P21.1, NOL4, SHROOM1, CTC-425K20.1, KLHL30, LYPD4, KCNH7, OVOL2,
TNFRSF25, AC005776.1, AC000367.1, REEP1, RP11-432M8.12, BTBD7P1, KRT8P2, RP11-767C4.1, NUS1P2, FSHB, RP11-234B24.5, PRAMEF8, RP11-432M8.18, SLC39A12, CTD-2014N11.3, DPP3P2, PLD5, EEF1A1P29, MED28P7, C1DP3, BRWD1P1, RP5-972B16.2, ZNF280B, RP3-323B6.1, RP11-277B15.1,
ARPC3P5, RP11-603B24.2, RP11-334E6.2, NPM1P28, RP4-792G4.3, HDHD3, RPS2P6, RPL7P20, RP11-5O23.1, RP13-926M18.1, NRBF2P2, TUBB8P9, AMER3, SLC35F1, NONOP2, GJD2, SPATA4, SCAND3, TNPO1P3, MOGAT3, ZC2HC1C, USP12PX, OR7E126P, PGAM1P6, RPL19P20
